# autosomal recessive cerebral arteriopathy with subcortical infarcts and leukoencephalopathy 2

Organism: Rattus norvegicus
Source: Rat Genome Database disease ontology annotations
Evidence codes: ISO sequence orthology

A CADASIL characterized by alopecia, spondylosis, and progressive motor dysfunction and dementia. Onset is usually in the second or third decade that has material basis in homozygous or compound heterozygous mutation in the HTRA1 gene on chromosome 10q26.

Genes annotated directly (1):
- Htra1 (HtrA serine peptidase 1): ISO from OMIM; ISO from ClinVar PMID:19387015

Identifier: DOID:0061228
Synonyms: CARASIL2; CARASIL syndrome 2; CEREBRAL AUTOSOMAL RECESSIVE ARTERIOPATHY WITH SUBCORTICAL INFARCTS AND LEUKOENCEPHALOPATHY; Cerebrovascular Disease with Thin Skin, Alopecia, and Disc Disease; Familial Young-Adult-Onset Arteriosclerotic Leukoencephalopathy with Alopecia and Lumbago without Arterial Hypertension; HTRA1-RELATED CEREBRAL SMALL VESSEL DISEASE
Parent terms: is a autosomal recessive disease; is a spinal disease; is a CADASIL; is a cerebral infarction; is a Leukoencephalopathies; is a alopecia
